Oropharyngeal candidiasis
Homo sapiens, DisGeNET, all sources

UMLS: C0919659
Class: Disease or Syndrome

Score below 0.1, mostly text-mined (27):
- IL17A (interleukin 17A)
- CLEC7A (C-type lectin domain containing 7A)
- EGFR (epidermal growth factor receptor)
- EPHA2 (EPH receptor A2)
- IL22 (interleukin 22)
- AHR (aryl hydrocarbon receptor)
- AMPH (amphiphysin)
- ARL1 (ARF like GTPase 1)
- BCR (BCR activator of RhoGEF and GTPase)
- BID (BH3 interacting domain death agonist)
- DEFB4A (defensin beta 4A)
- ELK3 (ETS transcription factor ELK3)
- PSAP (prosaposin)
- TRIM21 (tripartite motif containing 21)
- TLR2 (toll like receptor 2)
- TLR4 (toll like receptor 4)
- IRS4 (insulin receptor substrate 4)
- TRAF3IP2 (TRAF3 interacting protein 2)
- CD207 (CD207 molecule)
- ATG16L1 (autophagy related 16 like 1)
- DEFB103B (defensin beta 103B)
- LRRCC1 (leucine rich repeat and coiled-coil centrosomal protein 1)
- TIRAP (TIR domain containing adaptor protein)
- ZBTB46 (zinc finger and BTB domain containing 46)
- IRGM (immunity related GTPase M)
- DEFB103A (defensin beta 103A)
- DEFB4B (defensin beta 4B)
